# SUM102PT

Organism: Homo sapiens
Source: Harmonizome dataset DepMap CRISPR Gene Dependency
Set type: cell line
Association: gene-cell line associations by sensitivity of cell line to gene knockdown
Measurement: relative cell proliferation

Genes (78):
ADAM10 ASAP2 STEAP1 LZTR1 CCDC180 CCS PTPN12 SPRING1 P2RX5 KCTD9 CTAGE1 EIF2AK4 ZHX3 H1-6 ZNF559 ZNF155 AAAS PER1 TSC1 FERD3L MMD2 HIVEP1 PICALM TNFAIP3 HOXA3
PSG8 SAMD9 CBLB CACNB4 DAB2IP CLCNKB ATP6V0E1 FABP6 PRDM2 BSX PTEN TAGLN DDIT4 GPR32 GSDME EVA1C TFG DYRK2 ILRUN CORO2A GHRHR ARSH KRT18 KRT86 CRTC2
TECR SIPA1L3 BTN2A2 INPP5J MARK2 ZNF611 TMEM219 RARG TEAD3 CYB5B OCM CLPTM1 PAXIP1 PATE1 TSC2 C19orf67 TNXB CRHBP JHY SPANXN3 GNGT1 IPO4 UNKL KRT72 MAFF
ZNF285 MCC IL2

Link: https://depmap.org/portal/cell_line/ACH-001388
